muscle cell of abdominal 2 ventral transverse muscle 1
Drosophila melanogaster, Alliance of Genome Resources curated wild-type expression

Any muscle cell (FBbt:00005074) that is part of some abdominal 2 ventral transverse muscle 1 (FBbt:00058542).

Identifier: FBbt:00000726
Synonyms: A2 VT1 cell
Parent terms: is a muscle cell of A2-7 ventral transverse muscle 1; is a abdominal 2 transverse muscle cell; part of abdominal 2 ventral transverse muscle 1

Genes expressed here (2):
- htl (heartless): (embryonic stage 13, RNA in situ) PMID:8330538
- slou (slouch): (embryonic stage, immunohistochemistry) PMID:1980118
